Pathway: Thrombin protease-activated receptor (PAR) pathway
Species: Mus musculus
Database: NCI-Nature Pathway Interaction Database, Enrichment Map gene sets
Note: members projected from human orthologs

Genes (1):
F2
